Organism: Aspergillus nidulans FGSC A4
Source: Gene Ontology annotations
Aspect: biological process
Evidence codes: IBA biological aspect of ancestor; IEA electronic annotation; IMP mutant phenotype

Genes annotated directly (4):
- ANIA_03619 (MRX complex DNA-binding subunit): involved in, IEA
- tubB: acts upstream of or within, IMP PMID:1936991
- ANIA_00556 (MRX complex nuclease subunit): involved in, IEA
- bimG: involved in, IEA

Genes annotated directly: involved in, IBA (8):
ANIA_01005, ANIA_02176, ANIA_04867, ANIA_05873, ANIA_06015, ANIA_07423, ANIA_08120, pacG

Further genes annotated to more specific terms (93):
ace1 acnA alpA ANIA_00103 ANIA_00126 ANIA_00162 ANIA_00228 ANIA_00598 ANIA_00673 ANIA_00855 ANIA_00957 ANIA_01222 ANIA_01237 ANIA_01267 ANIA_01359 ANIA_01545 ANIA_01564 ANIA_01708 ANIA_01843 ANIA_01848 ANIA_01928 ANIA_02224 ANIA_02491 ANIA_02511 ANIA_02706
ANIA_02707 ANIA_02927 ANIA_02973 ANIA_03148 ANIA_03446 ANIA_03450 ANIA_03451 ANIA_03594 ANIA_04085 ANIA_04248 ANIA_04570 ANIA_04636 ANIA_04752 ANIA_04997 ANIA_05028 ANIA_05403 ANIA_05406 ANIA_05494 ANIA_05514 ANIA_05516 ANIA_05656 ANIA_05815 ANIA_05992 ANIA_06070 ANIA_06316
ANIA_06616 ANIA_06728 ANIA_06878 ANIA_07048 ANIA_07296 ANIA_07902 ANIA_07994 ANIA_08259 ANIA_08713 ANIA_09092 ANIA_10145 ANIA_10497 ANIA_10677 bimB candA-C candA-N cdcA esdC fhpA flbE gprD grrA klpA laeA lreA
MAT1 MAT2 mipA mpkB mus81 napA nudF nuf2 phiA ppoA rsmA samB sar1 skpA sur2 tcsA tmpA velB

GO term: meiotic cell cycle
Progression through the phases of the meiotic cell cycle, in which canonically a cell replicates to produce four offspring with half the chromosomal content of the progenitor cell via two nuclear divisions.
Identifier: GO:0051321
Parent terms: is a cell cycle; is a reproductive process; part of sexual reproduction
Child terms with annotated genes: sexual sporulation (46); meiotic cell cycle process (76)
